Organism: Homo sapiens
Source: DisGeNET, all sources
Class: Sign or Symptom

Score below 0.1, mostly text-mined (42):
- IL6 (interleukin 6)
- IL10 (interleukin 10)
- CD14 (CD14 molecule)
- CRP (C-reactive protein)
- AGTR1 (angiotensin II receptor type 1)
- ACE (angiotensin I converting enzyme)
- EPO (erythropoietin)
- CCL2 (C-C motif chemokine ligand 2)
- TLR4 (toll like receptor 4)
- TNF (tumor necrosis factor)
- NOD2 (nucleotide binding oligomerization domain containing 2)
- ABCA3 (ATP binding cassette subfamily A member 3)
- ABO (ABO, alpha 1-3-N-acetylgalactosaminyltransferase and alpha 1-3-galactosyltransferase)
- AGA (aspartylglucosaminidase)
- AGT (angiotensinogen)
- NQO1 (NAD(P)H quinone dehydrogenase 1)
- F5 (coagulation factor V)
- GHR (growth hormone receptor)
- NR3C1 (nuclear receptor subfamily 3 group C member 1)
- HSPA1A (heat shock protein family A (Hsp70) member 1A)
- HSPA1B (heat shock protein family A (Hsp70) member 1B)
- HSPA4 (heat shock protein family A (Hsp70) member 4)
- HSPA8 (heat shock protein family A (Hsp70) member 8)
- IGF1 (insulin like growth factor 1)
- IGF2 (insulin like growth factor 2)
- IL4 (interleukin 4)
- IL4R (interleukin 4 receptor)
- CXCL8 (C-X-C motif chemokine ligand 8)
- LEP (leptin)
- NPPC (natriuretic peptide C)
- PTBP1 (polypyrimidine tract binding protein 1)
- BRD2 (bromodomain containing 2)
- SHBG (sex hormone binding globulin)
- SOD2 (superoxide dismutase 2)
- TGFB1 (transforming growth factor beta 1)
- DKK1 (dickkopf Wnt signaling pathway inhibitor 1)
- NT5DC3 (5'-nucleotidase domain containing 3)
- PTBP2 (polypyrimidine tract binding protein 2)
- NLRP3 (NLR family pyrin domain containing 3)
- TTC41P (tetratricopeptide repeat domain 41, pseudogene)
- NDUFS7 (NADH:ubiquinone oxidoreductase core subunit S7)
- RN7SL263P (RNA, 7SL, cytoplasmic 263, pseudogene)

Disease: Very Low Birth Weight
UMLS: C0282666
